Set: tnfrsf1b
Organism: Homo sapiens
Source: Harmonizome dataset GeneRIF Biological Term Annotations
Set type: biological term
Association: gene-biological term associations from literature-supported statements describing functions of genes
Measurement: association by literature curation
tumor necrosis factor receptor superfamily, member 1B. The protein encoded by this gene is a member of the TNF-receptor superfamily. This protein and TNF-receptor 1 form a heterocomplex that mediates the recruitment of two anti-apoptotic proteins, c-IAP1 and c-IAP2, which possess E3 ubiquitin ligase activity. The function of IAPs in TNF-receptor signalling is unknown, however, c-IAP1 is thought to potentiate TNF-induced apoptosis by the ubiquitination and degradation of TNF-receptor-associated factor 2, which mediates anti-apoptotic signals. Knockout studies in mice also suggest a role of this protein in protecting neurons from apoptosis by stimulating antioxidative pathways. [provided by RefSeq, Jul 2008] (NCBI Entrez Gene Database, 7133)

Genes (5):
COL1A1 SERPINE1 TNF TNFRSF1A TNFRSF1B
